# PMC7403890-mmc7.xlsx-Sheet1-Table S6 Up-regulated Genes FDR 0 05 Fold Change 1 5 In CMML-1 Or CMML-2 Patient Stem Cells With Respect To Each Other Related To Figure 5

Organism: Homo sapiens
Source: Enrichr library Rummagene signatures
Set type: gene sets mined from supplementary tables of open-access papers
Resource: https://rummagene.com/

Labelled up (755):
GGCT, ELP6, WDR3, H4C8, RASSF6, NME6, PLXDC2, BMP2K, GLRB, HYAL2, COQ2, OMA1, MRPS33, LRR1, GTF2I, PCCB, MYL4, MGAT2, INTU, NIFK, RNASE2, CETN3, CEBPE, FPGT, UNG,
ABCC5, HMGN5, POP7, RPS26, VWF, CR1L, GPR12, MEST, MYCT1, MRPL16, CHCHD1, DHODH, GRPEL1, HBQ1, DSN1, H4C6, L3HYPDH, PTAFR, REC8, NECAB1, TMEM102, FEN1, EIF2B3, ISOC2, BET1,
DENND10P1, KRIT1, KIF22, PGM5, RPA2, GRWD1, HMGCL, GYPA, MAK16, TSEN2, SOX15, UBE2V2, PLK1, GTF2H2C_2, PPIA, ALG8, SPOCK3, RRP1, MAGOHB, TRMT13, TTC1, RIOX1, SURF6, MRPL17, GPSM2,
GEMIN4, STAR, IL1B, MCM3, UQCC3, C8orf44-SGK3, SRPRB, H4C16, WDR86, SPTSSA, DSC2, TRMT5, SDHAF3, SMARCA1, PLAG1, POMC, H4C14, XXYLT1, SELPLG, HBD, SMIM10L1, SRSF7, PYCR3, NIF3L1, MRPL20,
CPTP, LYZ, PIK3R3, KCNJ12, SPG11, FAM178B, ARPC1A, FABP5, LEO1, HSPG2, NOP16, ZNF735, BOLA1, THNSL1, C1QBP, C1GALT1C1, MRPS26, REXO2, ALDH4A1, UBE2C, METTL2B, NECTIN1, HOMER2, FAM86B2, DDX11,
DPPA4, AIMP2, MRPS6, HMBS, SUCNR1, FAHD1, KDM4A, SSBP1, H4C4, EPDR1, CRYBB2, PNMT, SMIM15, EXTL2, KCNK5, RBM28, CRLS1, TBL2, NME1, MRPL19, SRI, RLN2, CHCHD10, PRSS23, SIL1,
POLR3K, SH3GL3, SLC2A13, ZC3HC1, ZEB2, ALDH9A1, RFESD, FAM216A, NDN, ECHDC3, LIMCH1, TMEM98, DTD1, RETN, RAB32, SLC40A1, FH, AP1AR, NR2C2AP, TADA2A, FANCF, SNRNP40, ORC5, CEP41, POLD2,
DHRS9, MESP1, MRPL36, ZHX1, ZNF512, GCSH, SYPL1, DDX56, PFAS, CEP152, RHOBTB3, NDUFB6, RNF34, ATP6V0E1, CYP4V2, SNX10, TRIP6, RPE, TMEM177, FAM241A, SGK3, ZNF486, GALK1, ATPSCKMT, MRPL27,
H4C11, EXOSC2, JKAMP, MLLT3, MCOLN2, HILPDA, GADD45GIP1, PFKM, MARCKS, CCL15, GMPR, SDAD1, RPS26P11, PPIL1, SPRYD4, RNASE6, BCAT2, DHX33, RPL39L, CSF3R, ACSM3, VAMP8, OPN3, DLL3, GAR1,
DLC1, MTLN, NOL8, ZNF722, RSBN1L, NOP56, LOX, TSR1, SERPINB10, CRYGD, COA4, CLEC12A, MTAP, PTGES2, KHDRBS2, CHN2, NTMT1, KLHL23, USP48, EEF1E1, GYPB, NUP42, UQCC2, HAL, RNASEH2C,
MPLKIP, HDDC3, AMT, GEMIN7, DPH6, ICAM4, BAZ1B, MIPEP, HSPH1, NDUFB2, CCZ1, NFE2L3, TRAPPC2L, ECE2, DDX12P, STON2, HSD3B7, HBB, SPOUT1, NMU, MRPS28, TMEM205, DCLRE1B, FASTKD4, IGLL1,
FBP1, NFIA, MRPL39, METTL13, BEX2, NAA38, CTDSPL, ABCC4, PSMA3, H2AZ2, CPT2, ZKSCAN1, DEGS2, RNASE3, LSM10, CFD, TMEM223, CBY1, ARMC1, TIMM8A, CHPT1, PRSS57, FHIT, DCAF13, HPDL,
PRTN3, COPRS, DNAJC17, CSF2RB, KCNE5, EEF2KMT, EBNA1BP2, FCER1A, AHSP, CYTL1, ALPI, PGAP4, PDCD2L, PSMG3, MFAP1, ZNF679, PDHB, NFIB, SHD, SDHD, ALOX15B, RPP25L, SEC24D, KNOP1, DNAAF5,
GPATCH4, RMI2, NOVA1, EMC2, PDCD11, PHF23, PRDX3, CTSG, FARSA, GSPT1, VPS72, LXN, BUB1, SPC25, DTD2, NAA20, ARL4A, CEBPD, CCT6A, ATP7B, NOM1, APOC1, MRPL35, VDAC3, CERCAM,
CHST13, ZNHIT2, SMIM30, HGH1, PIGF, ZKSCAN3, RCC1L, MSRB2, CRYM, CCNB2, ENAH, MPO, AAMP, CCL23, GYPE, NSUN5P2, CAAP1, DNPH1, IMP3, LAPTM4B, TDP1, NME8, MCM6, TARS2, POLR2J3,
DNAJC13, PUM3, COMMD10, CHCHD4, GTF2H2C, PRKDC, BOD1, DCPS, ATG4C, TFR2, KCNE3, MPV17, COQ3, ABHD10, TSPOAP1, BDH2, BMPR1B, MRFAP1L1, NUP37, PAPSS1, TIMP3, PDIA4, TMEM203, NDUFAB1, ATP5MF,
PSMG1, RIOK2, RPEL1, SRPK2, ZMYND8, CST7, EPS8L1, CPA3, CCNE1, TRMT10C, PMS1, MYL9, CSTA, CFH, NDUFAF4, NUDCD3, COQ9, CPOX, PSMB5, SAMD13, BEND6, FDX2, GOPC, GEMIN6, EXOSC5,
DDX11L8, ZNF804A, TIMM8B, ZFYVE21, CCZ1B, NUF2, DDI2, POLE2, H4C9, TMEM218, CCNB1, CES4A, PRIMPOL, FUNDC1, ZSCAN21, PSPH, COA3, UBE2T, FECH, H2AC25, HDC, SVOPL, HBA1, MRPL18, CCDC51,
SUOX, CDCA3, TRMT112, SACK1A, GATM, MIX23, SMIM1, GPN3, MT1X, TRIP11, TNFRSF1A, MAP3K13, UCHL3, PRMT6, LSM5, IGSF10, PDGFD, NFE2, EXOSC7, TMEM67, MRPL41, HNMT, IMMP2L, SLC35A1, PRR15,
GOLPH3L, DEPTOR, WDR12, TIMM21, HSPB1, NDUFV3, CHCHD7, SPINK4, PCNA, AP5Z1, CNIH4, PPAN-P2RY11, MNMIP1, TAMM41, GTF2H2, MS4A6A, RPA3, GCDH, SYT1, HES6, VKORC1L1, EIF3B, MRPS18B, ADGRG6, MAT2B,
MRPS34, MESD, AK5, KCNH2, TMEM216, LEPR, IGLL5, HPF1, SLC25A19, SLC1A6, GEMIN5, FAM86B1, ELANE, PTRH2, BOD1L2, STXBP5, DPY30, FANCL, CHORDC1, DYNLL1, MRM1, SYCP2, SUMF2, SLC39A4, NOC3L,
CDK1, TMPRSS9, OSGEPL1, TOP2A, AFDN, COQ5, KIT, DDX55, HSPA1A, TVP23A, ARV1, RCCD1, PUS1, ZNF506, TMEM186, H4C2, RUVBL1, ARMH4, POLR2J2, CCS, SLFN13, CLDN10, TGDS, TXNDC17, THNSL2,
QDPR, SLC16A9, SGO2, SMIM8, CPVL, NRG4, MRPL14, MYH10, FUCA1, MICOS10, ALDH3B1, TMED1, RFC4, CPLX1, CBX3, DKC1, MTRES1, MRPL4, MRPL13, HIBCH, GNL3, BUB1B, CASP2, ACTL6A, BLVRB,
FZD3, FGF7, MTFR2, TFAP4, H4C1, HBA2, FABP5P3, YDJC, GATA2, EIF4EBP1, PGRMC2, PIGU, KCNJ18, MALSU1, MRPL46, EIF2S1, TAFA2, LYAR, H4C5, EXOSC8, AHSA1, CCDC152, SS18L2, IARS1, DNAAF3,
A4GALT, KLF1, SELENOM, H4C13, SLC39A3, DNAJC12, CCNA2, PRRC1, ATP1B1, PUS7, SAXO6, PDZK1IP1, CKS1B, TSFM, PHF14, MT2A, MRFAP1, MRPL15, LSM6, PPAN, RBM4B, S100A8, MINPP1, HLTF, HSPE1,
ALPG, CDC6, NUDCD1, MLEC, UACA, PPA2, SNUPN, TP53RK, GATA1, FAM117A, PTCD1, EIF5B, UMPS, BEX1, CALM2, BPHL, CDH7, LIMA1, MS4A6E, MS4A3, SAMHD1, MIS18A, MRPS17, SHQ1, CSTF2,
MRM2, UTP6, GLOD4, MRPL12, GLRX2, CNRIP1, LACTB2, UROD, GTF2A1, PBX1, ALPP, ITGB3BP, COPB2, NIT2, MACIR, POLD3, H4C12, SLC29A1, MTRFR, MIB1, FREM1, CGREF1, RPP25, GEMIN2, COQ8A,
PPIE, HYAL3, RNLS, MAT2A, GPT2, SRM, PLAGL1, NUP62CL, CFAP298, CPED1, PLOD2, DENND10, PRKG2, CR1, ANAPC13, MRTO4, NSUN5, MRPS14, POLR2J, KRTCAP3, RLN1, FKBP11, MRPS23, TIMM10, H4C15,
PLD6, PHLDB2, TMEM121, SLFN11, MRPL24, CARD9, KCNN4, CASP3, SDF2L1, BRIX1, POLR1H, RIPOR3, GART, BLVRA, NAPEPLD, ZKSCAN4, MRPS12, PPP1R9A, MSTO1, H4C3, MRPL50, PAK1IP1, ALDH1B1, POLR1G, ZNF638,
PUS7L, MTIF3, CSE1L, KANK1, SH3BP5L, CCDC71, ISCA2, CPB1, CISD1, MGST1, TIMMDC1, MPHOSPH10, UBOX5, METTL2A, ATP23, DEPDC1B, APOE, SLC16A1, MCM7, DLK1, PRKG1, DNAJA3, TSGA10IP, ANKLE1, CYREN,
EMG1, RARS1, CCDC42, SUPT16H, TIPE2

Study: PMC7403890
